GO term: female meiosis I
Species: Rattus norvegicus
Database: Gene Ontology annotations
Description: The cell cycle process in which the first meiotic division occurs in the female germline.
Identifier: GO:0007144
Synonyms: female meiosis I nuclear division
Parent terms: is a meiosis I; is a female meiotic nuclear division
Child terms with annotated genes: spindle assembly involved in female meiosis I (5)
Aspect: biological process
Evidence codes: IBA biological aspect of ancestor; IEA electronic annotation; ISO sequence orthology; ISS sequence or structural similarity

Genes annotated directly (5):
- Brme1 (break repair meiotic recombinase recruitment factor 1): involved in, ISO
- Dmc1 (DNA meiotic recombinase 1): involved in, IEA; ISO
- Hsf2bp (heat shock transcription factor 2 binding protein): involved in, IEA; ISO
- Meiob (meiosis specific with OB-fold): involved in, ISS; IEA; ISO
- Meioc (meiosis specific with coiled-coil domain): involved in, IBA; IEA; ISO

Genes annotated directly: acts upstream of or within, ISO (4):
- Cdc25b (cell division cycle 25B)
- Mlh3 (mutL homolog 3)
- Trip13 (thyroid hormone receptor interactor 13)
- Ubb (ubiquitin B)

Further genes annotated to more specific terms (5):
Aurka, Ccnb2, Cenpe, Fbxo5, Ndc80
